Organism: Gallus gallus
Source: Gene Ontology annotations
Aspect: molecular function
Evidence codes: IBA biological aspect of ancestor; IEA electronic annotation

Genes annotated directly (2):
- EGLN3 (egl-9 family hypoxia inducible factor 3): enables, IBA
- FTL (ferritin, light polypeptide): enables, IBA

Genes annotated directly: enables, IEA (6):
ALKBH3, FTO, HAAO, HIF1AN, PHYH, TET2

Genes annotated directly: enables, IBA; IEA (8):
- A0A8V0YWF9
- ALKBH1 (alkB homolog 1, histone H2A dioxygenase)
- ALKBH2 (alkB homolog 2, alpha-ketoglutarate dependent dioxygenase)
- CDO1 (cysteine dioxygenase type 1)
- DNAJC24 (DnaJ heat shock protein family (Hsp40) member C24)
- EGLN1 (egl-9 family hypoxia inducible factor 1)
- FTH1 (ferritin heavy chain 1)
- ISCU (iron-sulfur cluster assembly enzyme)

GO term: ferrous iron binding
Binding to a ferrous iron ion, Fe(II).
Identifier: GO:0008198
Parent terms: is a iron ion binding
